Organism: Homo sapiens
Source: DisGeNET, curated associations
Class: Disease or Syndrome

Associated genes (9):
- APAF1 (apoptotic peptidase activating factor 1): score 0.30; CTD; 1 papers
- CASP3 (caspase 3): score 0.30; CTD; 1 papers
- CASP9 (caspase 9): score 0.30; CTD; 1 papers
- COL2A1 (collagen type II alpha 1 chain): score 0.30; CTD; 1 papers
- HP (haptoglobin): score 0.30; CTD; 1 papers
- IFNA2 (interferon alpha 2): score 0.30; CTD; 2 papers
- PRKCQ (protein kinase C theta): score 0.30; CTD; 1 papers
- AIFM1 (apoptosis inducing factor mitochondria associated 1): score 0.30; CTD; 1 papers
- CRB1 (crumbs cell polarity complex component 1): score 0.30; CTD; 1 papers

Disease: Retinal Pigment Epithelial Detachment
UMLS: C0339546
